microRNA set: GO0040019 positive regulation of embryonic development
Species: Mus musculus
Database: miEAA, miRWalk GO mature

microRNAs (12):
mmu-miR-124-3p, mmu-miR-136-5p, mmu-miR-149-5p, mmu-miR-15a-5p, mmu-miR-17-5p, mmu-miR-181a-5p, mmu-miR-223-3p, mmu-miR-24-3p, mmu-miR-26a-5p, mmu-miR-30e-5p, mmu-miR-324-3p, mmu-miR-541-5p
